Transcription factor: CREBL2 (cAMP responsive element binding protein like 2)
Species: Homo sapiens
Database: ChEA3 tissue library, cervix
Content: genes co-expressed with the factor in samples of this tissue

Co-expressed genes (300):
MOSPD1, SECISBP2L, DYNLT3, JAK1, OSBPL1A, FIG4, SESN3, SH3GLB1, MEAF6, LNPK, MME, RHOU, LEPR, ERLEC1, RP11-454L9.2, MIA3, TCEAL9, MSRB3, SNX30, PRKAR1A, TBC1D9, AC005255.3, KIFAP3, PCMTD1, CFHR4,
ARHGAP12, SPAST, ACSL4, RECK, BLOC1S5, GKAP1, RB1CC1, ZNF521, NFYB, PPP1R12A, COPB1, CCDC112, TRAPPC11, MDFIC, SLC17A5, SSX2, TBCEL, GNPAT, FAM8A1, C8orf48, PTP4A2, CTC-327F10.1, BAMBI, CCNG1, BDH2,
OXR1, OSGIN2, GPX8, BLTP3B, ADD3, AP1S2, SSX2B, YES1, CILK1, RRM2B, RP1-206D15.5, CCSAP, KAT2B, DCAF6, CDK19, RAB9A, RHOQ, EFCAB7, USO1, TTC3, GAGE12J, KLHL24, NLGN4X, ACBD5, ANGPT1,
TCEAL1, RPL41P1, ARHGAP24, TSNAX, BNIP3L, RPL39P3, WDR48, FEZ2, TCEAL8, CEP85L, SSX2IP, KRCC1, UBA3, KYAT3, MRAS, RALBP1, TMEM263, HIBADH, DIXDC1, RP11-206L10.17, AP1AR, GNG12, ANKRA2, TGFBR1, IGHVII-43-1D,
HBP1, RPL13AP5, VAMP4, ST13, POTEKP, KDM7A, RP11-108K3.5, SLU7, ARNT2, EGLN1, RNF11, MITF, ODAD2, LOX, FNBP1L, NCK1, UBL3, TEX19, RAB4A, RWDD3, PPEF1, MICU1, BNC2, AC069063.1, MAN1A2,
REXO2, RAP2C, NR1D2, RPL39P36, CFAP97, LPGAT1, SLC66A3, RHOJ, SOCS6, TOP2B, PDK3, PCGF5, WDR26, ZNF184, RANBP9, AZI2, SMARCE1, FBXO28, RAB11A, GLT8D2, ATP6V1G1P7, MACO1, MMUT, SSX6P, STK26,
NUCB2, SUCLG2, NBR1, SOHLH2, CXADRP3, BACH1, RO60, ZNF25, POLR3GL, CEP170, C4BPA, CSDE1, HS2ST1, OR13E1P, VPS41, TRIM60P18, PIBF1, ATG4C, ZC2HC1A, MBD2, CCDC191, ZBTB41, CDH10, LZTFL1, AOX1,
TULP3, FAM114A1, LEPROT, TCAF1, MKRN1, PAM, MRFAP1L1, NDUFB1P2, GMCL1, ARL1, UFM1, SEC31A, ENAH, PJA2, SNX9, APPL1, DESI2, GABPA, SRPK2, RP11-296O14.2, MTND4P3, MSANTD3-TMEFF1, PDCD4, FBXL7, MGP,
MTND6P25, C21orf140, BNIP2, SNRPGP4, EIF3L, UBTD2, CAT, GTF2E2, IL17RD, TMEM170B, LMO4, EDA2R, DOCK7, SNX2, SDC2, SAMD8, CRYZ, PIK3CA, LACTB2, NACA, UPF2, TMEM150C, BET1, ZFAND6, GOPC,
RASSF8, SCARB2, TNFSF4, PXK, RP11-191L9.5, SLC35B3, SERPINI1, RASSF3, DCAF4L2, MYZAP, SATB1, ZNF33BP1, EPS15, DHX40, CTR9, PIGN, C1S, WDR47, ACADM, SOS1, BEND6, ACBD3, GSTA4, RAB23, SNX4,
ST6GALNAC3, ARB2A, ZNF260, PAPSS2, RP11-872D17.8, RP11-255H23.5, FRG1GP, MKX, NCAM2, ARLN, ZYG11B, CYBRD1, RBM17, SUMO2, SERP2, MICU2, MAGEH1, ITSN1, CCNG2, USP9YP21, SAP30L, MTND4LP18, GBE1, TMEM35A, APPL2,
IFT74, IER3IP1, MAN1A1, GPR161, CLIC4, PKD2, P4HA1, PURG, HABP4, HLA-Z, PRRG1, ISCU, ZMAT3, CNRIP1, VPS26B, HEXB, CRNKL1, TAX1BP1, SAR1A, RPL12P28, DCPH1, WDR44, RDH14, TIPRL, SAMTOR
